GO term: positive regulation of macrophage differentiation
Species: Canis lupus familiaris
Database: Gene Ontology annotations
Description: Any process that activates or increases the frequency, rate or extent of macrophage differentiation.
Identifier: GO:0045651
Synonyms: up regulation of macrophage differentiation; up-regulation of macrophage differentiation; upregulation of macrophage differentiation
Parent terms: is a positive regulation of myeloid leukocyte differentiation; is a regulation of macrophage differentiation
Regulates: positively regulates macrophage differentiation
Child terms with annotated genes: positive regulation of microglia differentiation (1)
Aspect: biological process
Evidence codes: IBA biological aspect of ancestor; IEA electronic annotation

Genes annotated directly (5):
- RIPK1 (receptor interacting serine/threonine kinase 1): involved in, IEA
- FADD (Fas associated via death domain): involved in, IEA
- CSF1 (colony stimulating factor 1): involved in, IBA; IEA
- HCLS1 (hematopoietic cell-specific Lyn substrate 1): involved in, IEA
- IL34 (interleukin 34): involved in, IBA; IEA

Further genes annotated to more specific terms (1):
TGFB1
